Organism: Xenopus laevis
Source: Alliance of Genome Resources disease annotations
Evidence codes: IEA electronic annotation

Associated genes (2):
- slc2a1.L (solute carrier family 2 (facilitated glucose transporter), member 1 L homeolog): implicated via orthology, IEA based on SLC2A1 (Hsa)
- slc2a1.S (solute carrier family 2 (facilitated glucose transporter), member 1 S homeolog): implicated via orthology, IEA based on SLC2A1 (Hsa)

Disease: glucose transporter type 1 deficiency syndrome 1
A glucose transporter type 1 deficiency syndrome characterized by infantile-onset epileptic encephalopathy associated with delayed development, acquired microcephaly, and complex movement disorders.
Identifier: DOID:0070561
Synonyms: classic glucose transporter type 1 deficiency syndrome; classic GLUT1 deficiency syndrome; classic GLUT1-DS; De Vivo disease; Encephalopathy Due To Glut1 Deficiency; GLUT1 deficiency syndrome 1
Parent terms: is a glucose transporter type 1 deficiency syndrome
